# GOBP_NEGATIVE_REGULATION_OF_GENE_SILENCING_BY_REGULATORY_NCRNA

Organism: Homo sapiens
Source: MSigDB 2026.2.Hs, GO biological process

negative regulation of gene silencing by regulatory ncRNA

Members (20):
BCDIN3D, DND1, ELAVL1, ELOB, ELOC, ERI1, ERI2, ERI3, FMR1, HNF1A, HOXB-AS3, IL6, LIN28A, LIN28B, LINC-ROR, OIP5-AS1, STAT3, TENT2, ZC3H10, ZSWIM8

Exact source: GO:0060967
